METTL14 (Homo sapiens): relations recorded in curated interaction databases

METTL14 interacts with ABCD3 (BioGRID) [PMID 36597993]; ABCE1 (BioGRID) [PMID 36597993]; ABCF1 (BioGRID) [PMID 36597993]; ABCF2 (BioGRID) [PMID 36597993]; ACACA (BioGRID) [PMID 36597993]; ACBD3 (BioGRID) [PMID 36597993]; ACTB (IntAct/BioGRID) [PMID 29507755]; ACTC1 (IntAct/BioGRID) [PMID 29507755]; ACTR3 (IntAct/BioGRID) [PMID 29507755]; ADAR (BioGRID) [PMID 36597993]; AHNAK (IntAct/BioGRID) [PMID 29507755]; AHSA1 (BioGRID) [PMID 36597993]; AIMP1 (BioGRID) [PMID 36597993]; AKAP8L (BioGRID) [PMID 36597993]; ALB (IntAct/BioGRID) [PMID 29507755]; ALDOA (IntAct/BioGRID) [PMID 29507755, 36597993]; ALPI (IntAct/BioGRID) [PMID 29507755]; ALYREF (BioGRID) [PMID 35831314]; ANXA2 (IntAct/BioGRID) [PMID 29507755]; ANXA5 (IntAct/BioGRID) [PMID 29507755]; ANXA6 (IntAct/BioGRID) [PMID 29507755]; AP2A1 (BioGRID) [PMID 36597993]; AP2A2 (BioGRID) [PMID 36597993]; APEX1 (IntAct/BioGRID) [PMID 29507755]; ARB2A (IntAct/BioGRID) [PMID 29507755].
METTL14 interacts with ARG1 (IntAct/BioGRID) [PMID 29507755]; ARL8B (BioGRID) [PMID 36597993]; ATAD3C (IntAct/BioGRID) [PMID 29507755]; ATF1 (BioGRID) [PMID 29507755]; ATP2A1 (IntAct/BioGRID) [PMID 29507755]; ATP5F1A (IntAct/BioGRID) [PMID 29507755]; ATP5F1B (IntAct/BioGRID) [PMID 29507755]; ATP5MK (BioGRID) [PMID 36597993]; BAG2 (IntAct/BioGRID) [PMID 29507755, 36597993]; BAG6 (BioGRID) [PMID 36597993]; BANF1 (IntAct/BioGRID) [PMID 29507755]; BCAP31 (IntAct/BioGRID) [PMID 29507755]; BLMH (IntAct/BioGRID) [PMID 29507755]; BRD2 (BioGRID) [PMID 36597993]; BRD4 (BioGRID) [PMID 32416067]; BRDT (BioGRID) [PMID 30554943]; BRIX1 (IntAct/BioGRID) [PMID 29507755]; BRMS1 (IntAct/BioGRID) [PMID 29507755]; BTN1A1 (IntAct/BioGRID) [PMID 29507755]; BUB3 (BioGRID) [PMID 36597993]; C18orf63 (IntAct/BioGRID) [PMID 29507755]; C1QBP (IntAct/BioGRID) [PMID 29507755]; C4A (IntAct/BioGRID) [PMID 29507755]; CALD1 (IntAct/BioGRID) [PMID 29507755]; CALR (IntAct/BioGRID) [PMID 29507755].
METTL14 interacts with CANX (IntAct/BioGRID) [PMID 29507755]; CASP14 (IntAct/BioGRID) [PMID 29507755]; CAT (IntAct/BioGRID) [PMID 29507755]; CBLL1 (IntAct/BioGRID) [PMID 29507755]; CBX3 (IntAct/BioGRID) [PMID 29507755]; CCAR2 (BioGRID) [PMID 36597993]; CCDC157 (BioGRID) [PMID 36597993]; CCT2 (IntAct/BioGRID) [PMID 29507755]; CCT3 (IntAct/BioGRID) [PMID 29507755]; CCT4 (IntAct/BioGRID) [PMID 29507755]; CCT5 (IntAct/BioGRID) [PMID 29507755]; CCT6A (IntAct/BioGRID) [PMID 29507755]; CCT7 (IntAct/BioGRID) [PMID 29507755]; CCT8 (IntAct/BioGRID) [PMID 29507755]; CDKN2A (IntAct/BioGRID) [PMID 29507755, 36597993]; CELSR3 (BioGRID) [PMID 36597993]; CFL1 (IntAct/BioGRID) [PMID 29507755]; CFTR (IntAct) [PMID 35156780]; CHD1 (BioGRID) [PMID 36597993]; CHDH (BioGRID) [PMID 36597993]; CKAP5 (BioGRID) [PMID 36597993]; CKB (BioGRID) [PMID 36597993]; CLTCL1 (IntAct/BioGRID) [PMID 29507755]; CLU (IntAct/BioGRID) [PMID 29507755]; COL14A1 (IntAct/BioGRID) [PMID 29507755].
METTL14 interacts with COL6A3 (BioGRID) [PMID 36597993]; COP1 (BioGRID) [PMID 34586732]; COPA (BioGRID) [PMID 36597993]; COX15 (BioGRID) [PMID 36597993]; COX5A (IntAct/BioGRID) [PMID 29507755]; COX6C (BioGRID) [PMID 36597993]; CPS1 (IntAct/BioGRID) [PMID 29507755]; CPSF6 (IntAct/BioGRID) [PMID 29507755]; CS (IntAct/BioGRID) [PMID 29507755]; CSDE1 (BioGRID) [PMID 36597993]; CSNK2A1 (BioGRID) [PMID 36597993]; CSNK2A3 (BioGRID) [PMID 36597993]; CTSD (IntAct/BioGRID) [PMID 29507755]; CUL2 (IntAct/BioGRID) [PMID 29507755]; CYC1 (BioGRID) [PMID 36597993]; DCD (IntAct/BioGRID) [PMID 29507755]; DDB1 (BioGRID) [PMID 36597993]; DDI2 (BioGRID) [PMID 26344197]; DDOST (IntAct/BioGRID) [PMID 29507755, 36597993]; DDX1 (IntAct/BioGRID) [PMID 29507755]; DDX17 (IntAct/BioGRID) [PMID 29507755]; DDX21 (IntAct/BioGRID) [PMID 29507755]; DDX39B (IntAct/BioGRID) [PMID 29507755]; DDX3Y (IntAct/BioGRID) [PMID 29507755]; DDX46 (IntAct/BioGRID) [PMID 29507755].
METTL14 interacts with DDX5 (IntAct/BioGRID) [PMID 29507755]; DEFA3 (BioGRID) [PMID 36597993]; DEK (IntAct/BioGRID) [PMID 29507755]; DHX36 (BioGRID) [PMID 36597993]; DHX9 (IntAct/BioGRID) [PMID 29507755]; DLAT (BioGRID) [PMID 36597993]; DNAJA1 (IntAct/BioGRID) [PMID 29507755]; DNAJA2 (IntAct/BioGRID) [PMID 29507755]; DNAJB11 (BioGRID) [PMID 36597993]; DRG1 (BioGRID) [PMID 36597993]; DSC1 (IntAct/BioGRID) [PMID 29507755]; DSG1 (IntAct/BioGRID) [PMID 29507755]; DSP (IntAct/BioGRID) [PMID 29507755]; DUT (BioGRID) [PMID 36597993]; EARS2 (BioGRID) [PMID 36597993]; EBNA1BP2 (IntAct/BioGRID) [PMID 29507755]; ECI2 (BioGRID) [PMID 36597993]; EDEM1 (BioGRID) [PMID 36597993]; EEF1A1 (IntAct/BioGRID) [PMID 29507755]; EEF1A2 (IntAct/BioGRID) [PMID 29507755]; EEF1D (IntAct/BioGRID) [PMID 29507755]; EEF1G (IntAct/BioGRID) [PMID 29507755]; EEF2 (IntAct/BioGRID) [PMID 29507755]; EIF2S2 (IntAct/BioGRID) [PMID 29507755]; EIF3C (BioGRID) [PMID 36597993].
METTL14 interacts with EIF3CL (BioGRID) [PMID 36597993]; EIF3I (BioGRID) [PMID 36597993]; EIF3L (BioGRID) [PMID 36597993]; EIF4A1 (IntAct/BioGRID) [PMID 29507755]; EIF4B (IntAct/BioGRID) [PMID 29507755, 36597993]; EIF5A (IntAct/BioGRID) [PMID 29507755]; EIF5A2 (BioGRID) [PMID 36597993]; ELOB (IntAct/BioGRID) [PMID 29507755]; ELOC (IntAct/BioGRID) [PMID 29507755]; EMD (IntAct/BioGRID) [PMID 29507755]; ENO1 (IntAct/BioGRID) [PMID 29507755]; ERICH3 (IntAct/BioGRID) [PMID 29507755]; ESR1 (IntAct/BioGRID) [PMID 31527615]; ETF1 (BioGRID) [PMID 36597993]; ETFB (IntAct/BioGRID) [PMID 29507755]; EVI5 (BioGRID) [PMID 36597993]; EWSR1 (IntAct/BioGRID) [PMID 29507755]; EXOSC8 (BioGRID) [PMID 34133714]; EXOSC9 (BioGRID) [PMID 36597993]; FBL (BioGRID) [PMID 36597993]; FBXO38 (IntAct/BioGRID) [PMID 29507755]; FLG (IntAct/BioGRID) [PMID 29507755]; FLG2 (IntAct/BioGRID) [PMID 29507755]; FLNA (IntAct/BioGRID) [PMID 29507755]; FLNC (BioGRID) [PMID 36597993].
METTL14 interacts with FN1 (IntAct/BioGRID) [PMID 29507755]; FSCN1 (IntAct/BioGRID) [PMID 29507755]; FUS (IntAct/BioGRID) [PMID 29507755]; G3BP1 (BioGRID) [PMID 36597993]; G3BP2 (BioGRID) [PMID 36597993]; G6PD (BioGRID) [PMID 36597993]; GANAB (IntAct/BioGRID) [PMID 29507755]; GAPDH (IntAct/BioGRID) [PMID 29507755]; GCN1 (BioGRID) [PMID 36597993]; GEMIN4 (BioGRID) [PMID 36597993]; GGPS1 (BioGRID) [PMID 35831314]; GLUD1 (BioGRID) [PMID 36597993]; GLUD2 (BioGRID) [PMID 36597993]; GNA12 (BioGRID) [PMID 36597993]; GNA13 (BioGRID) [PMID 36597993]; GNAI1 (BioGRID) [PMID 36597993]; GNAI2 (BioGRID) [PMID 36597993]; GNAI3 (BioGRID) [PMID 36597993]; GNAL (BioGRID) [PMID 36597993]; GNAO1 (BioGRID) [PMID 36597993]; GNAS (BioGRID) [PMID 36597993]; GNAT1 (BioGRID) [PMID 36597993]; GNAT2 (BioGRID) [PMID 36597993]; GNAT3 (BioGRID) [PMID 36597993]; GNL3 (BioGRID) [PMID 36597993].
METTL14 interacts with GOT2 (IntAct/BioGRID) [PMID 29507755]; GRB2 (BioGRID) [PMID 36597993]; H1-2 (IntAct/BioGRID) [PMID 29507755]; H2AC1 (BioGRID) [PMID 36597993]; H2AC12 (IntAct/BioGRID) [PMID 29507755]; H2AC25 (BioGRID) [PMID 36597993]; H2AC4 (BioGRID) [PMID 36597993]; H2AC6 (BioGRID) [PMID 36597993]; H2AC8 (BioGRID) [PMID 36597993]; H2AX (BioGRID) [PMID 36597993]; H2AZ1 (IntAct/BioGRID) [PMID 29507755]; H2BC12 (IntAct/BioGRID) [PMID 29507755]; H3C1 (IntAct) [PMID 29507755]; H3C10 (IntAct) [PMID 29507755]; H3C11 (IntAct) [PMID 29507755]; H3C12 (IntAct) [PMID 29507755]; H3C13 (BioGRID) [PMID 29507755]; H3C14 (BioGRID) [PMID 29507755]; H3C15 (BioGRID) [PMID 29507755]; H3C2 (IntAct) [PMID 29507755]; H3C3 (IntAct) [PMID 29507755]; H3C4 (IntAct) [PMID 29507755]; H3C6 (IntAct) [PMID 29507755]; H3C7 (IntAct) [PMID 29507755]; H3C8 (IntAct) [PMID 29507755].
METTL14 interacts with H4C1 (IntAct/BioGRID) [PMID 29507755]; H4C11 (IntAct/BioGRID) [PMID 29507755]; H4C12 (IntAct/BioGRID) [PMID 29507755]; H4C13 (IntAct/BioGRID) [PMID 29507755]; H4C14 (IntAct/BioGRID) [PMID 29507755]; H4C15 (IntAct/BioGRID) [PMID 29507755]; H4C16 (IntAct/BioGRID) [PMID 29507755]; H4C2 (IntAct/BioGRID) [PMID 29507755]; H4C3 (IntAct/BioGRID) [PMID 29507755]; H4C4 (IntAct/BioGRID) [PMID 29507755]; H4C5 (IntAct/BioGRID) [PMID 29507755]; H4C6 (IntAct/BioGRID) [PMID 29507755]; H4C8 (IntAct/BioGRID) [PMID 29507755]; H4C9 (IntAct/BioGRID) [PMID 29507755]; HDLBP (BioGRID) [PMID 36597993]; HERC1 (BioGRID) [PMID 36597993]; HMGB1P1 (IntAct) [PMID 29507755]; HMX3 (BioGRID) [PMID 36597993]; HNRNPA1 (IntAct/BioGRID) [PMID 29507755]; HNRNPA2B1 (IntAct/BioGRID) [PMID 29507755]; HNRNPA3 (IntAct/BioGRID) [PMID 29507755]; HNRNPAB (IntAct/BioGRID) [PMID 29507755, 36597993]; HNRNPC (IntAct/BioGRID) [PMID 29507755]; HNRNPD (IntAct/BioGRID) [PMID 29507755]; HNRNPDL (IntAct/BioGRID) [PMID 29507755].
METTL14 interacts with HNRNPF (IntAct/BioGRID) [PMID 29507755]; HNRNPH1 (IntAct/BioGRID) [PMID 29507755]; HNRNPK (IntAct/BioGRID) [PMID 29507755]; HNRNPM (IntAct/BioGRID) [PMID 29507755]; HNRNPR (IntAct/BioGRID) [PMID 29507755, 36597993]; HNRNPU (IntAct/BioGRID) [PMID 29507755]; HNRNPUL1 (BioGRID) [PMID 36597993]; HPS6 (IntAct/BioGRID) [PMID 29507755]; HPSE2 (BioGRID) [PMID 36597993]; HRNR (IntAct/BioGRID) [PMID 29507755]; HS6ST3 (BioGRID) [PMID 36597993]; HSD17B11 (BioGRID) [PMID 36597993]; HSD17B12 (BioGRID) [PMID 36597993]; HSP90AA1 (IntAct/BioGRID) [PMID 29507755]; HSP90AB1 (IntAct/BioGRID) [PMID 29507755]; HSP90B1 (IntAct/BioGRID) [PMID 29507755]; HSPA1A (IntAct/BioGRID) [PMID 29507755]; HSPA1B (IntAct/BioGRID) [PMID 29507755]; HSPA2 (BioGRID) [PMID 36597993]; HSPA4 (BioGRID) [PMID 36597993]; HSPA5 (IntAct/BioGRID) [PMID 29507755]; HSPA7 (BioGRID) [PMID 29507755]; HSPA8 (IntAct/BioGRID) [PMID 29507755]; HSPA9 (IntAct/BioGRID) [PMID 29507755]; HSPBP1 (BioGRID) [PMID 36597993].
METTL14 interacts with HSPD1 (IntAct/BioGRID) [PMID 29507755]; HSPE1 (IntAct/BioGRID) [PMID 29507755]; HUWE1 (IntAct/BioGRID) [PMID 29507755]; IAH1 (BioGRID) [PMID 36597993]; IGHG1 (IntAct) [PMID 29507755]; IGHG2 (IntAct) [PMID 29507755]; IGKV1-33 (IntAct) [PMID 29507755]; IGKV1-5 (IntAct) [PMID 29507755]; IGKV1D-12 (IntAct) [PMID 29507755]; IGKV1D-33 (IntAct) [PMID 29507755]; ILF2 (IntAct/BioGRID) [PMID 29507755]; ILF3 (IntAct/BioGRID) [PMID 29507755]; ILKAP (BioGRID) [PMID 36597993]; INTS12 (BioGRID) [PMID 36597993]; IPO7 (BioGRID) [PMID 36597993]; IQGAP1 (IntAct/BioGRID) [PMID 29507755]; ITGAE (BioGRID) [PMID 36597993]; JUP (IntAct/BioGRID) [PMID 29507755]; KHDRBS3 (IntAct/BioGRID) [PMID 29507755]; KIF20B (BioGRID) [PMID 36597993]; KIF5A (BioGRID) [PMID 36597993]; KIF5B (BioGRID) [PMID 36597993]; KIF5C (BioGRID) [PMID 36597993]; KPLCE (IntAct/BioGRID) [PMID 29507755]; KPRP (IntAct/BioGRID) [PMID 29507755].
METTL14 interacts with KRT1 (IntAct/BioGRID) [PMID 29507755]; KRT10 (IntAct/BioGRID) [PMID 29507755]; KRT14 (IntAct/BioGRID) [PMID 29507755]; KRT16 (IntAct/BioGRID) [PMID 29507755]; KRT18 (IntAct/BioGRID) [PMID 29507755]; KRT2 (IntAct/BioGRID) [PMID 29507755]; KRT4 (IntAct/BioGRID) [PMID 29507755]; KRT5 (IntAct/BioGRID) [PMID 29507755]; KRT6B (IntAct/BioGRID) [PMID 29507755]; KRT7 (IntAct/BioGRID) [PMID 29507755]; KRT72 (IntAct/BioGRID) [PMID 29507755]; KRT77 (IntAct/BioGRID) [PMID 29507755]; KRT78 (IntAct/BioGRID) [PMID 29507755]; KRT8 (IntAct/BioGRID) [PMID 29507755]; KRT80 (IntAct/BioGRID) [PMID 29507755]; KRT9 (IntAct/BioGRID) [PMID 29507755]; KTN1 (IntAct/BioGRID) [PMID 29507755]; LAMP1 (BioGRID) [PMID 36597993]; LARP1B (BioGRID) [PMID 36597993]; LARS1 (BioGRID) [PMID 36597993]; LDHA (IntAct/BioGRID) [PMID 29507755]; LDHB (IntAct/BioGRID) [PMID 29507755]; LIMA1 (IntAct/BioGRID) [PMID 29507755]; LMNA (IntAct/BioGRID) [PMID 29507755]; LMNB1 (IntAct/BioGRID) [PMID 29507755].
METTL14 interacts with LRPPRC (IntAct/BioGRID) [PMID 29507755]; LRRC59 (IntAct/BioGRID) [PMID 29507755]; LSM4 (IntAct/BioGRID) [PMID 29507755]; LTF (IntAct/BioGRID) [PMID 29507755]; MACROH2A1 (IntAct/BioGRID) [PMID 29507755]; MAGED2 (BioGRID) [PMID 36597993]; MAP3K15 (BioGRID) [PMID 36597993]; MATR3 (IntAct/BioGRID) [PMID 29507755]; MCM3 (IntAct/BioGRID) [PMID 29507755]; MCM4 (BioGRID) [PMID 36597993]; MCM6 (BioGRID) [PMID 36597993]; MCTS1 (BioGRID) [PMID 36597993]; METTL3 (IntAct/DIP/BioGRID) [PMID 22939629, 24316715, 24394384, 26344197, 26496610, 27281194 and 9 more]; MMS19 (BioGRID) [PMID 36597993]; MOGS (BioGRID) [PMID 36597993]; MPHOSPH8 (BioGRID) [PMID 36597993]; MPP2 (BioGRID) [PMID 36597993]; MRPL39 (BioGRID) [PMID 36597993]; MRPS15 (BioGRID) [PMID 36597993]; MRPS22 (BioGRID) [PMID 36597993]; MSH2 (BioGRID) [PMID 36597993]; MSL3 (BioGRID) [PMID 36597993]; MSN (IntAct/BioGRID) [PMID 29507755]; MT-CO2 (IntAct/BioGRID) [PMID 29507755]; MTHFD1L (BioGRID) [PMID 36597993].
METTL14 interacts with MTREX (BioGRID) [PMID 36597993]; MYBBP1A (IntAct/BioGRID) [PMID 29507755, 36597993]; MYH10 (BioGRID) [PMID 36597993]; MYH14 (BioGRID) [PMID 36597993]; MYH9 (IntAct/BioGRID) [PMID 29507755]; MYL6 (IntAct/BioGRID) [PMID 29507755]; NACA (IntAct/BioGRID) [PMID 29507755, 36597993]; NASP (BioGRID) [PMID 36597993]; NCAPD2 (BioGRID) [PMID 36597993]; NCBP1 (BioGRID) [PMID 36597993]; NCKAP1 (BioGRID) [PMID 36597993]; NCL (IntAct/BioGRID) [PMID 29507755]; NLE1 (BioGRID) [PMID 36597993]; NOLC1 (IntAct/BioGRID) [PMID 29507755]; NONO (IntAct/BioGRID) [PMID 29507755]; NOP2 (IntAct/BioGRID) [PMID 29507755]; NOP56 (IntAct/BioGRID) [PMID 29507755]; NOP58 (IntAct/BioGRID) [PMID 29507755, 36597993]; NPM1 (IntAct/BioGRID) [PMID 29507755]; NSUN2 (BioGRID) [PMID 36597993]; NUP188 (BioGRID) [PMID 36597993]; NUP210 (IntAct/BioGRID) [PMID 29507755]; OR2C1 (BioGRID) [PMID 29507755]; P4HB (IntAct/BioGRID) [PMID 29507755]; PARP1 (IntAct/BioGRID) [PMID 29507755].
METTL14 interacts with PCBP1 (IntAct/BioGRID) [PMID 29507755]; PCBP2 (IntAct/BioGRID) [PMID 29507755]; PDCD10 (IntAct/BioGRID) [PMID 29507755]; PDCD4 (BioGRID) [PMID 36597993]; PDHA2 (BioGRID) [PMID 36597993]; PDHB (BioGRID) [PMID 36597993]; PDIA3 (IntAct/BioGRID) [PMID 29507755]; PDIA6 (IntAct/BioGRID) [PMID 29507755]; PDLIM7 (BioGRID) [PMID 36597993]; PHB1 (IntAct/BioGRID) [PMID 29507755]; PHB2 (IntAct/BioGRID) [PMID 29507755]; PHKA1 (BioGRID) [PMID 36597993]; PLEC (IntAct/BioGRID) [PMID 29507755]; PLG (IntAct/BioGRID) [PMID 29507755]; PMPCA (IntAct/BioGRID) [PMID 29507755]; PPIA (IntAct/BioGRID) [PMID 29507755]; PPIB (IntAct/BioGRID) [PMID 29507755]; PPP2R5A (BioGRID) [PMID 29507755]; PPP2R5B (BioGRID) [PMID 29507755]; PRAME (IntAct/BioGRID) [PMID 29507755]; PRDX1 (IntAct/BioGRID) [PMID 29507755]; PRDX2 (IntAct/BioGRID) [PMID 29507755]; PRDX3 (IntAct/BioGRID) [PMID 29507755]; PRKAR2A (BioGRID) [PMID 36597993]; PRKDC (IntAct/BioGRID) [PMID 29507755, 36597993].
METTL14 interacts with PRMT1 (IntAct/BioGRID) [PMID 29507755, 36597993]; PRMT5 (BioGRID) [PMID 36597993]; PRPF8 (IntAct/BioGRID) [PMID 29507755, 36597993]; PRSS3 (IntAct/BioGRID) [PMID 29507755]; PSIP1 (IntAct/BioGRID) [PMID 29507755]; PSMA3 (BioGRID) [PMID 36597993]; PSMA4 (BioGRID) [PMID 36597993]; PSMA6 (BioGRID) [PMID 36597993]; PSMA7 (BioGRID) [PMID 36597993]; PSMA8 (BioGRID) [PMID 36597993]; PSMB3 (BioGRID) [PMID 36597993]; PSMC1 (BioGRID) [PMID 36597993]; PSMC2 (BioGRID) [PMID 36597993]; PSMC5 (BioGRID) [PMID 36597993]; PSMC6 (BioGRID) [PMID 36597993]; PSMD1 (BioGRID) [PMID 36597993]; PSMD12 (BioGRID) [PMID 36597993]; PSMD13 (BioGRID) [PMID 36597993]; PSMD3 (BioGRID) [PMID 36597993]; PSMD4 (BioGRID) [PMID 36597993]; PSMD6 (BioGRID) [PMID 36597993]; PTBP1 (IntAct/BioGRID) [PMID 29507755]; PTCD3 (BioGRID) [PMID 36597993]; PTH (BioGRID) [PMID 29507755]; PTPN11 (BioGRID) [PMID 36597993].
METTL14 interacts with PUF60 (IntAct/BioGRID) [PMID 29507755]; PUM2 (BioGRID) [PMID 36597993]; QARS1 (BioGRID) [PMID 36597993]; RACK1 (IntAct/BioGRID) [PMID 29507755]; RALY (IntAct/BioGRID) [PMID 29507755]; RANBP6 (BioGRID) [PMID 36597993]; RARA (BioGRID) [PMID 29507755]; RB1 (IntAct) [PMID 34591642]; RBBP7 (IntAct/BioGRID) [PMID 29507755]; RBM14 (IntAct/BioGRID) [PMID 29507755]; RBMX (IntAct/BioGRID) [PMID 29507755]; RIGI (BioGRID) [PMID 32513696]; RNH1 (BioGRID) [PMID 36597993]; RPA1 (BioGRID) [PMID 36597993]; RPL10 (IntAct/BioGRID) [PMID 29507755]; RPL11 (IntAct/BioGRID) [PMID 29507755]; RPL12 (IntAct/BioGRID) [PMID 29507755]; RPL13 (IntAct/BioGRID) [PMID 29507755]; RPL14 (IntAct/BioGRID) [PMID 29507755]; RPL15 (IntAct/BioGRID) [PMID 29507755]; RPL17 (IntAct/BioGRID) [PMID 29507755, 36597993]; RPL18 (IntAct/BioGRID) [PMID 29507755]; RPL18A (IntAct/BioGRID) [PMID 29507755]; RPL19 (IntAct/BioGRID) [PMID 29507755]; RPL21 (BioGRID) [PMID 36597993].
METTL14 interacts with RPL22 (IntAct/BioGRID) [PMID 29507755]; RPL23 (IntAct/BioGRID) [PMID 29507755]; RPL24 (IntAct/BioGRID) [PMID 29507755]; RPL26 (BioGRID) [PMID 36597993]; RPL27 (IntAct/BioGRID) [PMID 29507755]; RPL3 (IntAct/BioGRID) [PMID 29507755]; RPL31 (IntAct/BioGRID) [PMID 29507755]; RPL35 (IntAct/BioGRID) [PMID 29507755]; RPL35A (IntAct/BioGRID) [PMID 29507755]; RPL36 (IntAct/BioGRID) [PMID 29507755]; RPL4 (IntAct/BioGRID) [PMID 29507755]; RPL6 (IntAct/BioGRID) [PMID 29507755]; RPL7 (IntAct/BioGRID) [PMID 29507755]; RPL7A (IntAct/BioGRID) [PMID 29507755]; RPL8 (IntAct/BioGRID) [PMID 29507755]; RPL9 (IntAct/BioGRID) [PMID 29507755]; RPL9P7 (IntAct/BioGRID) [PMID 29507755]; RPL9P8 (IntAct/BioGRID) [PMID 29507755]; RPLP0 (IntAct/BioGRID) [PMID 29507755]; RPLP2 (IntAct/BioGRID) [PMID 29507755]; RPN1 (IntAct/BioGRID) [PMID 29507755]; RPN2 (IntAct/BioGRID) [PMID 29507755]; RPS11 (IntAct/BioGRID) [PMID 29507755]; RPS13 (IntAct/BioGRID) [PMID 29507755]; RPS14 (IntAct/BioGRID) [PMID 29507755].
METTL14 interacts with RPS15A (IntAct/BioGRID) [PMID 29507755]; RPS16 (IntAct/BioGRID) [PMID 29507755]; RPS18 (IntAct/BioGRID) [PMID 29507755]; RPS2 (IntAct/BioGRID) [PMID 29507755]; RPS25 (IntAct/BioGRID) [PMID 29507755]; RPS26 (IntAct/BioGRID) [PMID 29507755]; RPS27 (IntAct/BioGRID) [PMID 29507755]; RPS3 (IntAct/BioGRID) [PMID 29507755]; RPS3A (IntAct/BioGRID) [PMID 29507755]; RPS4X (IntAct/BioGRID) [PMID 29507755]; RPS5 (IntAct/BioGRID) [PMID 29507755]; RPS6 (IntAct/BioGRID) [PMID 29507755]; RPS7 (IntAct/BioGRID) [PMID 29507755]; RPS8 (IntAct/BioGRID) [PMID 29507755]; RPS9 (IntAct/BioGRID) [PMID 29507755]; RPSA (IntAct/BioGRID) [PMID 29507755]; RSL1D1 (IntAct/BioGRID) [PMID 29507755]; RTN4 (IntAct/BioGRID) [PMID 29507755]; RTRAF (BioGRID) [PMID 36597993]; RYR3 (BioGRID) [PMID 36597993]; SCO2 (BioGRID) [PMID 36597993]; SDHA (IntAct/BioGRID) [PMID 29507755]; SEC22B (IntAct/BioGRID) [PMID 29507755]; SEH1L (BioGRID) [PMID 36597993]; SEPTIN14 (BioGRID) [PMID 36597993].
METTL14 interacts with SEPTIN7 (BioGRID) [PMID 36597993]; SERBP1 (IntAct/BioGRID) [PMID 29507755]; SERPINB1 (BioGRID) [PMID 36597993]; SERPINB12 (IntAct/BioGRID) [PMID 29507755]; SERPINH1 (IntAct/BioGRID) [PMID 29507755]; SET (IntAct/BioGRID) [PMID 29507755]; SF3A3 (IntAct/BioGRID) [PMID 29507755]; SF3B2 (IntAct/BioGRID) [PMID 29507755]; SF3B3 (IntAct/BioGRID) [PMID 29507755]; SF3B4 (IntAct/BioGRID) [PMID 29507755]; SFPQ (IntAct/BioGRID) [PMID 29507755, 36597993]; SH3GL2 (BioGRID) [PMID 36597993]; SHMT2 (IntAct/BioGRID) [PMID 29507755]; SLC16A1 (BioGRID) [PMID 36597993]; SLC25A12 (BioGRID) [PMID 36597993]; SLC25A3 (IntAct/BioGRID) [PMID 29507755]; SLC25A5 (IntAct/BioGRID) [PMID 29507755]; SLC25A6 (IntAct/BioGRID) [PMID 29507755]; SLC38A10 (BioGRID) [PMID 36597993]; SLC39A7 (BioGRID) [PMID 36597993]; SLC3A2 (IntAct/BioGRID) [PMID 29507755]; SMAD2 (BioGRID) [PMID 29489750]; SMAD3 (BioGRID) [PMID 29489750]; SMC4 (BioGRID) [PMID 36597993]; SMG6 (BioGRID) [PMID 36597993].
METTL14 interacts with SND1 (BioGRID) [PMID 36597993]; SNF8 (BioGRID) [PMID 22939629]; SNRNP200 (IntAct/BioGRID) [PMID 29507755, 36597993]; SNRNP70 (IntAct/BioGRID) [PMID 29507755]; SNRPB (IntAct/BioGRID) [PMID 29507755]; SNRPB2 (IntAct/BioGRID) [PMID 29507755]; SNRPD1 (IntAct/BioGRID) [PMID 29507755]; SNRPD2 (IntAct/BioGRID) [PMID 29507755]; SNRPD3 (IntAct/BioGRID) [PMID 29507755]; SNRPE (IntAct/BioGRID) [PMID 29507755]; SNX15 (BioGRID) [PMID 22939629]; SOD1 (IntAct) [PMID 26496610]; SPAG9 (BioGRID) [PMID 36597993]; SPTAN1 (IntAct/BioGRID) [PMID 29507755, 36597993]; SPTBN1 (IntAct/BioGRID) [PMID 29507755, 36597993]; SRP68 (BioGRID) [PMID 36597993]; SRPK1 (IntAct/BioGRID) [PMID 23602568, 36597993]; SRSF1 (IntAct/BioGRID) [PMID 29507755]; SRSF10 (IntAct/BioGRID) [PMID 29507755]; SRSF11 (BioGRID) [PMID 36597993]; SRSF2 (IntAct/BioGRID) [PMID 29507755, 36597993]; SRSF3 (IntAct/BioGRID) [PMID 29507755, 36597993]; SRSF6 (IntAct/BioGRID) [PMID 29507755]; SRSF7 (IntAct/BioGRID) [PMID 29507755, 36597993]; SRSF8 (BioGRID) [PMID 36597993].
METTL14 interacts with SRSF9 (IntAct/BioGRID) [PMID 29507755]; SSB (BioGRID) [PMID 36597993]; SSR1 (IntAct/BioGRID) [PMID 29507755]; ST13P5 (BioGRID) [PMID 36597993]; STIP1 (BioGRID) [PMID 36597993]; STOML2 (BioGRID) [PMID 36597993]; STRAP (BioGRID) [PMID 36597993]; STT3A (IntAct/BioGRID) [PMID 29507755]; STUB1 (BioGRID) [PMID 36597993]; SUB1 (IntAct/BioGRID) [PMID 29507755]; SYNCRIP (IntAct/BioGRID) [PMID 29507755]; TACC3 (IntAct/BioGRID) [PMID 26496610]; TARDBP (IntAct/BioGRID) [PMID 29507755]; TCAF1 (BioGRID) [PMID 36597993]; TCP1 (IntAct/BioGRID) [PMID 29507755]; TDRD5 (BioGRID) [PMID 36597993]; TECR (BioGRID) [PMID 36597993]; TFRC (BioGRID) [PMID 36597993]; THRAP3 (IntAct/BioGRID) [PMID 29507755]; TMEM109 (BioGRID) [PMID 36597993]; TMPO (IntAct/BioGRID) [PMID 29507755]; TOP2A (IntAct/BioGRID) [PMID 29507755, 36597993]; TOP2B (BioGRID) [PMID 36597993]; TPM3 (IntAct/BioGRID) [PMID 29507755]; TPM4 (IntAct/BioGRID) [PMID 29507755].
METTL14 interacts with TRAP1 (IntAct/BioGRID) [PMID 29507755]; TRIB2 (BioGRID) [PMID 34586732]; TRIM24 (BioGRID) [PMID 36597993]; TRIM28 (IntAct/BioGRID) [PMID 29507755]; TRIM33 (BioGRID) [PMID 36597993]; TRIM4 (IntAct/BioGRID) [PMID 29507755]; TRIM67 (BioGRID) [PMID 36215168]; TUBA1C (IntAct/BioGRID) [PMID 29507755]; TUBB (IntAct/BioGRID) [PMID 29507755]; TUBB4B (IntAct/BioGRID) [PMID 29507755]; TUFM (IntAct/BioGRID) [PMID 29507755]; TXN (IntAct/BioGRID) [PMID 29507755]; TXNDC5 (IntAct/BioGRID) [PMID 29507755]; U2AF2 (IntAct/BioGRID) [PMID 29507755, 36597993]; U2SURP (IntAct/BioGRID) [PMID 29507755]; UBC (IntAct/BioGRID) [PMID 29507755]; UBR1 (BioGRID) [PMID 36597993]; UBR5 (BioGRID) [PMID 36597993]; UBTF (BioGRID) [PMID 36597993]; UFL1 (BioGRID) [PMID 36597993]; UGGT1 (BioGRID) [PMID 36597993]; USH2A (BioGRID) [PMID 36597993]; USP10 (BioGRID) [PMID 36597993]; USP7 (BioGRID) [PMID 36597993]; VAPA (IntAct/BioGRID) [PMID 29507755].
METTL14 interacts with VARS1 (BioGRID) [PMID 36597993]; VCP (IntAct/BioGRID) [PMID 29507755, 36597993]; VDAC1 (IntAct/BioGRID) [PMID 29507755]; VDAC2 (IntAct/BioGRID) [PMID 29507755]; VIM (IntAct/BioGRID) [PMID 29507755]; VIRMA (IntAct/BioGRID) [PMID 29395067, 29507755]; WDR17 (BioGRID) [PMID 36597993]; WDR77 (BioGRID) [PMID 36597993]; WRNIP1 (IntAct/BioGRID) [PMID 29507755]; WTAP (IntAct/DIP/BioGRID) [PMID 24316715, 29507755]; XRCC5 (IntAct/BioGRID) [PMID 29507755]; XRCC6 (IntAct/BioGRID) [PMID 29507755]; YARS1 (BioGRID) [PMID 36597993]; YBX1 (IntAct/BioGRID) [PMID 29507755]; YTHDF3 (BioGRID) [PMID 36597993]; YWHAQ (IntAct/BioGRID) [PMID 29507755]; ZC3H13 (IntAct/BioGRID) [PMID 29507755]; ZRANB1 (BioGRID) [PMID 35944360].
METTL14 is in a complex with CBLL1 (IntAct) [PMID 14681455, 24316715, 29507755]; METTL3 (IntAct) [PMID 14681455, 24316715, 29507755]; VIRMA (IntAct) [PMID 14681455, 24316715, 29507755]; WTAP (IntAct) [PMID 14681455, 24316715, 29507755]; ZC3H13 (IntAct) [PMID 14681455, 24316715, 29507755].